GO term: single-stranded RNA binding
Species: Sus scrofa
Database: Gene Ontology annotations
Description: Binding to single-stranded RNA.
Identifier: GO:0003727
Synonyms: ssRNA binding
Parent terms: is a RNA binding
Child terms with annotated genes: steroid receptor RNA activator RNA binding (2); poly-pyrimidine tract binding (12); RNA strand annealing activity (3); poly-purine tract binding (21)
Aspect: molecular function
Evidence codes: IBA biological aspect of ancestor; IEA electronic annotation; ISS sequence or structural similarity

Genes annotated directly (1):
- RIGI (RNA sensor RIG-I): enables, IBA; IEA; ISS

Genes annotated directly: enables, IEA (18):
JMJD6, DDX11, PIWIL1, AQR, TSN, LONP1, IGHMBP2, TLR8, DHX9, LOC102165761, TLR7, DLX2, MSI1, A1CF, TSNAX, IFIT5, CBX4, CBX6

Genes annotated directly: enables, IBA (10):
ZFR, ZFR2, CNBP, STRBP, AGO3, RBM11, RBM7, ZCCHC13, ILF3, AGO2

Genes annotated directly: enables, IBA; IEA (5):
DDX60, DHX58, ENDOV, IFIH1, LACTB2

Further genes annotated to more specific terms (26):
A0A4X1SFU0 ATXN1 DAZAP1 DDX3X DIS3L2 EIF4A3 ELAVL4 FMR1 FXR1 KHDRBS2 PABPC1 PABPC1L PABPC4L PABPC5 PABPN1 PABPN1L PAN3 PNPT1 PUS1 RBMS1 RBMS2 RBMS3 SRA1 SSB U2AF2
ZC3H14
